Gene list: GOBP_RESPONSE_TO_IONIZING_RADIATION
Species: Mus musculus
Database: MSigDB 2026.2.Mm, GO biological process
Description: response to ionizing radiation
Exact source: GO:0010212

Members (150):
- Ccnd1 (cyclin D1)
- Egr1 (early growth response 1)
- Mdm2 (MDM2 proto-oncogene)
- Gadd45a (growth arrest and DNA-damage-inducible 45 alpha)
- Trp53 (transformation related protein 53)
- Rnf4 (ring finger protein 4)
- Mapk14 (mitogen-activated protein kinase 14)
- Dclre1c (DNA cross-link repair 1C)
- Lrp2 (low density lipoprotein receptor-related protein 2)
- Msh2 (mutS homolog 2)
- Brcc3dc (BRCA1/BRCA2-containing complex, subunit 3, domain containing)
- Ercc1 (excision repair cross-complementing rodent repair deficiency, complementation group 1)
- Rad54l (RAD54 like (S. cerevisiae))
- Eya3 (EYA transcriptional coactivator and phosphatase 3)
- Smpd1 (sphingomyelin phosphodiesterase 1, acid lysosomal)
- Ifi207 (interferon activated gene 207)
- Tgfb1 (transforming growth factor, beta 1)
- Itgb6 (integrin beta 6)
- Nabp1 (nucleic acid binding protein 1)
- Rad51ap1 (RAD51 associated protein 1)
- Inip (INTS3 and NABP interacting protein)
- Lzic (leucine zipper and CTNNBIP1 domain containing)
- Wrn (Werner syndrome RecQ like helicase)
- Lcn10 (lipocalin 10)
- Bard1 (BRCA1 associated RING domain 1)
- Rnf168 (ring finger protein 168)
- Babam2 (BRISC and BRCA1 A complex member 2)
- Rpl26 (ribosomal protein L26)
- Mrnip (MRN complex interacting protein)
- Ccl7 (C-C motif chemokine ligand 7)
- Bcl2l1 (BCL2-like 1)
- Cryab (crystallin, alpha B)
- D7Ertd443e (DNA segment, Chr 7, ERATO Doi 443, expressed)
- Nek1 (NIMA (never in mitosis gene a)-related expressed kinase 1)
- Brcc3 (BRCA1/BRCA2-containing complex, subunit 3)
- Nipbl (NIPBL cohesin loading factor)
- Ccnd2 (cyclin D2)
- Elk1 (ETS transcription factor ELK1)
- Ints7 (integrator complex subunit 7)
- Casp3 (caspase 3)
- Topbp1 (topoisomerase (DNA) II binding protein 1)
- Kat5 (K(lysine) acetyltransferase 5)
- Kdm1a (lysine (K)-specific demethylase 1A)
- Prkdc (protein kinase, DNA activated, catalytic polypeptide)
- Zmpste24 (zinc metallopeptidase, STE24)
- Polb (polymerase (DNA directed), beta)
- Tank (TRAF family member-associated Nf-kappa B activator)
- Cop1 (COP1, E3 ubiquitin ligase)
- Babam1 (BRISC and BRCA1 A complex member 1)
- Cdkn1a (cyclin dependent kinase inhibitor 1A)
- Snai2 (snail family zinc finger 2)
- Nabp2 (nucleic acid binding protein 2)
- Rhob (ras homolog family member B)
- Star (steroidogenic acute regulatory protein)
- Brca1 (breast cancer 1, early onset)
- Cbl (Cbl proto-oncogene)
- Tnf (tumor necrosis factor)
- Rad9b (RAD9 checkpoint clamp component B)
- Sod2 (superoxide dismutase 2, mitochondrial)
- Abcg5 (ATP binding cassette subfamily G member 5)
- Abraxas1 (BRCA1 A complex subunit)
- Chek2 (checkpoint kinase 2)
- Tnks1bp1
- Sirt1 (sirtuin 1)
- Cyba (cytochrome b-245, alpha polypeptide)
- Ints3 (integrator complex subunit 3)
- Sfrp2 (secreted frizzled-related protein 2)
- Cxcl2 (C-X-C motif chemokine ligand 2)
- Nucks1 (nuclear casein kinase and cyclin-dependent kinase substrate 1)
- Ino80 (INO80 complex subunit)
- Ect2 (epithelial cell transforming 2)
- Usp28 (ubiquitin specific peptidase 28)
- Swi5 (SWI5 recombination repair homolog (yeast))
- Bax (BCL2-associated X protein)
- Map3k20 (mitogen-activated protein kinase kinase kinase 20)
- Ticrr (TOPBP1-interacting checkpoint and replication regulator)
- Apobec1 (apolipoprotein B mRNA editing enzyme, catalytic polypeptide 1)
- Nhej1 (non-homologous end joining factor 1)
- Ercc6 (excision repair cross-complementing rodent repair deficiency, complementation group 6)
- Rnf8 (ring finger protein 8)
- Gtf2h5 (general transcription factor IIH, polypeptide 5)
- Lcn2 (lipocalin 2)
- Rad54b (RAD54 homolog B (S. cerevisiae))
- Gata3 (GATA binding protein 3)
- Tspyl5 (testis-specific protein, Y-encoded-like 5)
- Pmaip1 (phorbol-12-myristate-13-acetate-induced protein 1)
- Xrcc2 (X-ray repair complementing 2)
- Men1 (multiple endocrine neoplasia 1)
- Tigar (Trp53 induced glycolysis regulatory phosphatase)
- Sfrp1 (secreted frizzled-related protein 1)
- Xrcc6 (X-ray repair cross complementing 6)
- Kars1 (lysyl-tRNA synthetase 1)
- Kdm4d (lysine (K)-specific demethylase 4D)
- Ccl2 (C-C motif chemokine ligand 2)
- H2ax (H2A.X variant histone)
- Hsf1 (heat shock factor 1)
- Paxip1 (PAX interacting (with transcription-activation domain) protein 1)
- Hus1 (HUS1 checkpoint clamp component)
- Hras (Hras proto-oncogene, GTPase)
- Cdkn2a (cyclin dependent kinase inhibitor 2A)
- Dnmt3a (DNA methyltransferase 3A)
- Aen (apoptosis enhancing nuclease)
- Mta1 (metastasis associated 1)
- Blm (Bloom syndrome, RecQ like helicase)
- Grb2 (growth factor receptor bound protein 2)
- Pnp (purine-nucleoside phosphorylase)
- Eya1 (EYA transcriptional coactivator and phosphatase 1)
- Tlk2 (tousled-like kinase 2 (Arabidopsis))
- Prkaa1 (protein kinase, AMP-activated, alpha 1 catalytic subunit)
- Rhno1 (RAD9-HUS1-RAD1 interacting nuclear orphan 1)
- Rad9a (RAD9 checkpoint clamp component A)
- Cyp2r1 (cytochrome P450, family 2, subfamily r, polypeptide 1)
- Brca2 (breast cancer 2, early onset)
- Ddias (DNA damage-induced apoptosis suppressor)
- Lig4 (ligase IV, DNA, ATP-dependent)
- Trex1 (three prime repair exonuclease 1)
- Bbc3 (BCL2 binding component 3)
- Fbxo4 (F-box protein 4)
- Tmem109 (transmembrane protein 109)
- Alad (aminolevulinate, delta-, dehydratase)
- Clock (clock circadian regulator)
- Xrra1 (X-ray radiation resistance associated 1)
- Xrcc5 (X-ray repair complementing 5)
- Fancd2 (Fanconi anemia, complementation group D2)
- Atr (ataxia telangiectasia and Rad3 related)
- Uimc1 (ubiquitin interaction motif containing 1)
- Spidr (scaffolding protein involved in DNA repair)
- Ptprc (protein tyrosine phosphatase receptor type C)
- Fignl1 (fidgetin-like 1)
- Top1 (topoisomerase (DNA) I)
- Gpx1 (glutathione peroxidase 1)
- Ercc8 (excision repaiross-complementing rodent repair deficiency, complementation group 8)
- Eef1d (eukaryotic translation elongation factor 1 delta)
- Clk2 (CDC-like kinase 2)
- Dcun1d3 (defective in cullin neddylation 1 domain containing 3)
- Atm (ataxia telangiectasia mutated)
- Rad51 (RAD51 recombinase)
- Bak1 (BCL2-antagonist/killer 1)
- Pml (promyelocytic leukemia)
- Rfwd3 (ring finger and WD repeat domain 3)
- Net1 (neuroepithelial cell transforming gene 1)
- Rad1 (RAD1 checkpoint DNA exonuclease)
- Prap1 (proline-rich acidic protein 1)
- Bcl2 (B cell leukemia/lymphoma 2)
- Xrcc4 (X-ray repair complementing 4)
- Smad3 (SMAD family member 3)
- Stk11 (serine/threonine kinase 11)
- Yap1 (yes-associated protein 1)
- Brat1 (BRCA1-associated ATM activator 1)
- Trp53bp2 (transformation related protein 53 binding protein 2)
